Set: FGD1
Species: Homo sapiens
Database: Harmonizome dataset Pathway Commons Protein-Protein Interactions
Description: FYVE, RhoGEF and PH domain containing 1. This gene encodes a protein that contains Dbl (DH) and pleckstrin (PH) homology domains and is similar to the Rho family of small GTP-binding proteins. The encoded protein specifically binds to the Rho family GTPase Cdc42Hs and can stimulate the GDP-GTP exchange of the isoprenylated form of Cdc42Hs. It also stimulates the mitogen activated protein kinase cascade leading to c-Jun kinase SAPK/JNK1 activation. Defects in this gene are the cause of faciogenital dysplasia and X-linked mental retardation, syndromatic 16.[provided by RefSeq, Mar 2011] (NCBI Entrez Gene Database, 2245)
Link: http://www.ncbi.nlm.nih.gov/gene/2245
Set type: interacting protein
Association: protein-protein associations from low-throughput or high-throughput protein-protein interaction data
Measurement: association by data aggregation

Genes (25):
RHOBTB1, BTRC, RHOV, RHOJ, ELMO1, RHOBTB2, AOC1, RAC2, RHOT2, RHOD, RHOG, RHOH, RHOA, CTTN, RHOT1, RHOQ, RHOB, CDC42, RHOF, UBC, RHOC, RAC3, ELAVL1, RAC1, RHOU
